ameloblast differentiation
Bos taurus, Gene Ontology annotations

The process in which a relatively unspecialized cell acquires specialized features of an ameloblast, a cylindrical epithelial cell in the innermost layer of the enamel organ.

Identifier: GO:0036305
Parent terms: is a columnar/cuboidal epithelial cell differentiation
Aspect: biological process
Evidence codes: IBA biological aspect of ancestor; IEA electronic annotation; ISS sequence or structural similarity

Genes annotated directly (3):
- ENAM (enamelin): involved in, IBA
- NTF4 (neurotrophin 4): involved in, IEA
- PKP1 (plakophilin 1): involved in, ISS
